Organism: Saccharomyces cerevisiae
Source: YeastEnrichr library GO Cellular Component 2018
Set type: genes annotated to a Gene Ontology cellular component

Genes (70):
RPS13, RPS30A, RPS1A, RPS6A, RPS4A, RPS27B, RPS29A, RPS2, RPS23B, RPS15, RPS9B, RPS3, RPS31, RPS9A, RPS24A, RPS1B, RPS14A, RPS21A, RPS28A, RPS10A, RPS0B, RPS26B, RPS10B, RPS8B, RPS20,
PAT1, TIF3, TMA20, RPS18B, RPS30B, RPS21B, RPS24B, RPS14B, RPS17B, RPS25B, TMA64, RPS26A, RPS29B, RSM19, RPS23A, RSM18, MRPS8, SIS1, RPS16A, MRPS5, RPS28B, RPS12, YGR054W, RPS5, RPS22A,
RPS17A, ASC1, RPS11A, RPS22B, RPS4B, RPS19B, RPS27A, RPS11B, FUN12, RPS6B, MRPS17, RPS25A, RPS8A, TIF5, RPS16B, RPS7A, RPS0A, RPS19A, RPS7B, RPS18A

Gene set: cytosolic small ribosomal subunit (GO:0022627)
